ADAM19
Homo sapiens, miEAA, NPInter mature

microRNAs (5):
hsa-miR-1265, hsa-miR-1827, hsa-miR-19a-3p, hsa-miR-19b-1-5p, hsa-miR-19b-2-5p
